Gene list: DUSP23
Species: Homo sapiens
Database: Enrichr library BioPlex 2017
Set type: proteins that physically interact with the named protein or belong to its complex
Resource: http://bioplex.hms.harvard.edu/

Genes (13):
- ADD2 (adducin 2)
- AHNAK2 (AHNAK nucleoprotein 2)
- CTNNBL1 (catenin beta like 1)
- DNM1L (dynamin 1L)
- ERICH5 (glutamate rich 5)
- FSAF1 (40S small subunit processome assembly factor 1)
- IK (IK cytokine)
- PRRC2A (proline rich coiled-coil 2A)
- PTPRG (protein tyrosine phosphatase receptor type G)
- RBM27 (RNA binding motif protein 27)
- SCYL1 (SCY1 like pseudokinase 1)
- SUGP1 (SURP and G-patch domain containing 1)
- ZMPSTE24 (zinc metallopeptidase STE24)
